Organism: Homo sapiens
Source: miEAA, GO Annotations indirect mature

microRNAs (12):
- hsa-miR-129-5p
- hsa-miR-218-5p
- hsa-miR-450b-5p
- hsa-miR-106a-3p
- hsa-miR-507
- hsa-miR-557
- hsa-miR-3680-3p
- hsa-miR-124-3p
- hsa-miR-7159-3p
- hsa-miR-138-2-3p
- hsa-miR-4482-3p
- hsa-miR-122-5p

microRNA set: cytoskeletal regulatory protein binding (GO:0005519)
